# metanephric thick ascending limb development

Organism: Rattus norvegicus
Source: Gene Ontology annotations
Aspect: biological process
Evidence codes: ISO sequence orthology; ISS sequence or structural similarity

The process whose specific outcome is the progression of the metanephric thick ascending limb over time, from its formation to the mature structure. The metanephric thick ascending limb is the last part of the metanephric loop of Henle. Its thick, mitochondria-rich epithelium characterizes the outer medulla, and is responsible for very avid active salt transport. At the macula densa, the thick ascending limb connects to the distal convoluted tubule.

Genes annotated directly (2):
- Umod (uromodulin): involved in, ISO
- Pou3f3 (POU class 3 homeobox 3): involved in, ISS; ISO

Identifier: GO:0072233
Synonyms: metanephric TAL development
Parent terms: is a thick ascending limb development; is a metanephric nephron tubule development; part of metanephric distal tubule development
